GO term: core-binding factor complex
Species: Sus scrofa
Database: Gene Ontology annotations
Description: A heterodimeric transcription factor complex that contains an alpha subunit (Runx1, Runx2 or Runx3 in human) that binds DNA and a non-DNA-binding beta subunit (CBFbeta), and binds to a consensus sequence 5'-YGYGGTY-3' found in several enhancers and promoters; the beta subunit enhances the DNA binding of the alpha subunit.
Identifier: GO:0016513
Synonyms: CBF complex
Parent terms: is a RNA polymerase II transcription regulator complex
Aspect: cellular component
Evidence codes: IBA biological aspect of ancestor; IEA electronic annotation

Genes annotated directly (2):
- RUNX3 (RUNX family transcription factor 3): part of, IEA
- CBFB (core-binding factor subunit beta): part of, IBA; IEA
